Organism: Homo sapiens
Source: DGIdb

Targets (4):
- MAPK10 (mitogen-activated protein kinase 10): NCI
- NFE2L2 (NFE2 like bZIP transcription factor 2): NCI
- PIK3CG (phosphatidylinositol-4,5-bisphosphate 3-kinase catalytic subunit gamma): NCI
- FGFR1 (fibroblast growth factor receptor 1): TTD

Compound: FGF-1
